# hindgut development

Organism: Caenorhabditis elegans
Source: Gene Ontology annotations
Aspect: biological process
Evidence codes: IMP mutant phenotype

The process whose specific outcome is the progression of the hindgut over time, from its formation to the mature structure. The hindgut is part of the alimentary canal that lies posterior to the midgut.

Genes annotated directly (1):
- egl-5 (Homeobox protein egl-5): involved in, IMP PMID:19232338

Further genes annotated to more specific terms (2):
mab-9, lin-48

Identifier: GO:0061525
Parent terms: is a digestive tract development
Child terms with annotated genes: hindgut morphogenesis (2)
